Transcription factor: Chd8 (chromodomain helicase DNA binding protein 8) (part 1 of 3)
Species: Mus musculus
Database: TFLink, small- and large-scale evidence

Targets (7862):
Sash1, Lta4h, Zfp667, Proser3, Actl6a, Zfp276, Dab2, Trmt10b, Etfrf1, Snrnp48, Arhgap31, Dennd4b, Ivns1abp, Fam98c, Bcar3, Ajm1, Ndufb3, Fyco1, Ttc39c, Ankrd44, Zfp444, Zbtb49, Zfp184, Fstl3, Sh3gl3,
Xpo1, Irf2bp2, Snx6, Dock8, Mrpl9, Prrg1, Sppl2b, Cdk10, Foxg1, Eif4g3, Bcl2l1, Trit1, Tmem41b, Uimc1, Ankzf1, Anxa6, Sapcd2, Dpp9, Alkbh4, Prpf38b, Dhx34, Fgf9, Ndufa5, Sumf2, Slc38a6,
Apba1, Wnt11, Hadha, Rmnd1, Or8k30, Tespa1, Elp4, Cep104, Thoc1, Rsf1, Med22, Ankib1, N4bp1, Ttpal, Cpne8, Cog6, Ptger4, Spc25, Zfp217, Ncbp2as2, Rfesd, Nus1, Cep135, Sowahc, Pdpk1,
Elf4, Trpm8, Dnlz, Cacybp, AU040320, Kctd21, Chaf1a, Arid1b, Dcaf1, Gm10717, Gas2l1, Trem3, Cdc42bpa, Sugct, Hmox2, Zfp106, Txndc12, Qtrt1, Rgs19, Rnf113a1, Dipk2a, Hip1, Pcdhgb5, Ndufaf3, Znhit3,
Pafah2, Stard7, Wdr62, Gask1b, Jrkl, Pepd, Hdgf, Khsrp, Zswim9, Sel1l, Vps13b, Tmem126a, Osbpl5, Psme3, Elp3, Thumpd1, Pet100, Sh3tc1, Cnot3, Zc3hc1, Kctd7, Wdfy3, Pnp, Creg1, Uqcc2,
Hnrnpk, Coq9, Pkig, Gak, Eeig2, Zfx, Akt1, Sass6, Coq2, Med12, Enpp5, Cdk2ap1, Narf, Phf21a, Crot, Zfp958, Dis3l, Shf, Ppp6c, Pop7, Sinhcaf, Pde4b, Ptprn2, Cnnm3, Zfpm1,
Txnrd2, Fmc1, Rpe, Cul5, Slc12a4, Uqcrq, Bfar, Dgcr8, Ppp6r3, Eri1, Mrps10, Nsmce2, Il1b, Tmcc2, Rrp1b, Alpk1, Tor1a, Polr1d, Tmem167, Nipal3, Rad17, Trim16, Cplane2, Plag1, Idh3g,
Ift140, Mrtfa, Zfp407, Ice2, Rusf1, Polr2l, Rictor, Pex12, Aimp1, Cutc, Bloc1s4, Mllt10, Osgepl1, Kdelr1, Haghl, Tet3, Rfc2, Zfp956, Stx8, Grn, Acadm, Aagab, Adsl, Ppp6r1, Garin5a,
Zmiz2, Rnf2, Orc1, Pigk, Sf3a2, Ccdc174, Gm8206, Eif3f, Bub3, Atp7b, Mafb, Gm20517, Elac1, Tpd52l1, Ube2c, Ddx55, Chd1, Tec, Chchd2, Wars2, Zdhhc12, Apoe, Arhgap22, Hk1, Pwp2,
Xrn2, Nbas, Bckdk, Bcl7c, Nr4a3, Fig4, Commd4, Tango2, Gfm1, Dsn1, Gtf3c5, Cnep1r1, Neurl2, Nudt17, Erlin2, Pxylp1, Eps15l1, Apobec3, Dnajb9, Rpl12, Copb2, Lrch4, Srl, Rab13, Il4ra,
Eif3k, Midn, Ralb, Pole4, Kif22, Eif1b, Hbs1l, Fbxl18, Dclre1a, Ssbp3, Taf4b, Clint1, Arhgef17, Anapc7, Yy2, Polr3d, Oga, Ripk3, Rab5c, Fbf1, Trim68, Psmd7, Slc3a2, Nprl3, Hcst,
Mef2a, Gtf2ird1, Nsmce1, Mfsd11, Strn3, Hif1an, Sorcs2, Fimp1, Tnrc18, Tmem184b, Polr2k, Usp35, Col1a1, Rpp14, Scn2a, Eno1, Celf5, Tfg, Pwp1, Ndufc1, Tacc3, Vps33b, Kdsr, Tab3, Alas1,
Nfe2l1, Ccdc59, Ncoa4, Pstpip1, Mterf4, Vwa3b, Cbx2, Fbxo36, Myh10, Cdk5rap2, Snrnp25, Gm3604, Slc25a18, Vps36, Rrs1, Grk2, Trub1, Usp36, Lemd2, Fcer1g, Hcn3, Acadsb, Ufd1, Mettl18, Lrrfip2,
Man1c1, Larp1, Sclt1, Nyap2, Nudt9, Mef2c, Zwilch, Cops5, Slc29a1, Zfp638, Rars1, Socs1, Elp2, Idh3a, Ccar2, Nxpe3, Mblac1, Polr3h, Zfp36, Qki, Tmem132a, Cap1, Dcaf11, Abraxas1, Nmbr,
Chuk, Klhl11, Rbm38, Rprd1b, Rab35, Chm, Ushbp1, Fbxl5, Rpusd4, Arl5c, Hccs, Map3k1, Tssc4, Bmal1, Acad8, Tesk2, Mcm4, Tmtc4, Xpnpep3, Pagr1a, Cstf3, Cep78, Gtf3a, Arpc1a, Mafa,
Kif3c, Spred2, Zfp180, Kiz, Uck2, Mcm7, Scarb1, Pgls, Aph1a, Slk, H3c1, Atg12, Eif3d, Anapc5, Fmnl3, Fntb, Cd47, Mknk1, Arid3a, Canx, Cryzl1, Ndufa11, Tmx4, Ppard, Sos1,
Bola3, Prdm2, Paqr3, Rnf216, Npdc1, Tmem109, Rad51, Zfp248, Fut7, Ssmem1, Naga, Lmbrd2, Ndufa2, Cdc14b, Hdac10, Eif1ad, Phf20, Atg16l2, Sfr1, Tbc1d5, Rnf187, Ctdnep1, Ttc21b, Slc2a9, Zfp455,
Camk1d, Mettl17, Slc38a1, Me2, Eef1akmt4, Ppp1r9a, Setd1a, Lpcat4, Cep85, Spring1, Svil, Tmem161b, Mppe1, Gga2, Edar, Zmynd8, Mbd2, Zfp41, Abcf2, Abhd10, Sumo1, Ikbkg, Eci2, Serinc4, Higd1a,
Copg2, Bltp3b, L3mbtl2, Ttc5, Stradb, Adrm1, Ash2l, Clec2i, Gbp5, Tceanc2, Vav1, Slc7a8, Ensa, Tex2, Zfp146, Lrrc15, Atxn7l2, Ggnbp1, Pmvk, Ca5a, Tgds, Rfx2, Rasal1, Mrpl32, Poglut2,
Slc25a44, Stk11ip, Thap4, Mmab, Rad51c, Herc4, Abhd17b, Smg7, Lrrc71, Cpne4, Nipbl, Josd1, Oxct1, Oaf, Dctn5, Cdc42se1, Srd5a3, Ptrh2, Appl2, Aars1, Wbp1l, Qtrt2, Wwox, Eipr1, Dbr1,
Spty2d1, Selenbp1, Map3k5, Invs, Tnfaip1, Ciao2b, Emc2, Shld1, Paip2b, Gk5, Trim26, Cmtr2, Nr1d2, Frg2f1, Pcx, Cuta, Gusb, Ccdc57, Lmln, Xiap, Slc35e3, Mbd4, Lamtor3, Zcchc18, Ghitm,
Zmym6, Wdr77, Insig2, Ccdc186, Zfp653, Cenpl, Mrpl13, Skic3, Gm5113, Ints13, Nup35, Atp6v1b2, Ntn3, Fanca, Apool, Unc119, Nup133, Mthfd2l, Amz2, Ttc8, Tpst2, Atxn7l1, Scamp2, Ndufb8, Apba2,
Asb3, Smim26, G3bp1, Pde8a, Cand2, Mnt, Eprs1, Gpr180, Mob1b, Gm1110, Stag1, Dnajc24, Rhof, Tcp1, Cd320, Uty, Pacrg, Wdr7, Asf1a, Desi2, Naip6, Dcp2, Rhot1, Fam228b, LTO1,
Kctd15, Gpatch4, Ost4, Naa35, Usp34, Rps23, Zfp553, Tubgcp4, Lrp11, Ero1a, Polb, Tap2, Tatdn1, Vps50, Tiprl, Umps, Emsy, Nav1, Tspyl2, Tmem14a, Dynlt1, Tmem62, Iscu, Wdr5b, Tuba4a,
Bag5, Kdm5a, Dip2b, Smim33, Thap2, Gdpd5, Ppat, Rab3a, Gm20422, Hdac5, Aoah, Tmem267, Mafg, Fahd1, Mycn, S100a6, Nrros, Rida, Copz1, Clstn1, Nbeal2, Uba3, Stk10, Bloc1s5, Zswim8,
Ing1, Tbccd1, Lats2, Ncoa5, Adck1, Ncbp2, Kiss1r, Mdm2, Kif3b, Gid4, Phf8, Mcf2l, Taf1d, Xxylt1, Scly, Ighmbp2, Rfng, Rhno1, Abcg2, Etv5, Scn3a, Ift74, Casp6, Dcaf10, Hdlbp,
Ccdc12, Mrtfb, Hoxa7, Otud6b, Ssr2, Klc4, Sox6, Zbtb20, Rpia, Znhit1, Chrac1, Dlat, Dcaf8, Pycr2, Naa12, Eef2k, 4930522L14Rik, Tmem154, Neu4, Ppm1b, Glt6d2, Qdpr, Ssh1, Echdc3, Etfbkmt,
Ahi1, H2bc21, Mtdh, Sdhaf3, Igf2bp3, Cklf, Spry4, Unkl, Rnf103, Abcc5, Gm29427, Brd10, Elmod3, 4930524J08Rik, Rab33b, Btf3l4, Mims1, Lrrc7, Ccdc91, C1qtnf1, Arf6, Cbll1, Nanos1, Ank, Slc38a10,
Pip4k2c, Asph, Ndufa12, Zfp12, Timm44, Khdc4, Pde7b, Ap1s1, Nup107, Samd8, Hycc2, Pias1, Ddx56, Nt5c2, Zfp420, Ptp4a2, Lrpprc, Rpa3, Septin9, Cfap46, Ik, Slc52a3, Ostm1, Evi5l, Pigz,
Unc119b, Traf2, Pcdh7, Rchy1, Med7, Epha1, Mmut, Srgn, Rpl10a, Dctn4, Wdr74, Gm9936, Selenoo, Cpsf6, Gm19426, Cd37, Pygb, Pdhx, Klhl18, Ap4e1, Snrpe, Lhx1, Ibtk, Rmdn3, Snai1,
Tjp2, Nufip2, Glrx3, Josd2, Cldn12, Rdm1, P4ha1, Slc29a2, Scarb2, Clec4g, Mast4, Hmgcl, Dnmt3a, Ssr1, Mocs3, Isca1, Tsc1, Vamp4, Scoc, Strada, Nubp2, Ssc4d, Wdfy1, Lrrc61, Dennd4a,
Rarg, Dync1li2, Slc31a2, Pigh, Btf3, Ablim2, Fcf1, Klhdc8b, Atg3, Smc2, Csrnp3, Mon1b, B3gat1, Pdhb, Tmem183a, Gga1, Nol10, Slc15a2, Gdi1, Rps6ka1, Dhrs7b, Ccnt1, Cdk5r2, Vwf, Poldip3,
Mipep, Map3k3, Zeb2, Psenen, Matcap1, Dmac1, Wipf2, Pex11b, Atp6v0d1, H2bc7, Cnnm4, Ippk, Rbm12b2, Nomo1, Spryd3, Pnn, Vps9d1, Pik3r3, Repin1, Faah, Map3k15, Meis1, Mtus2, Uba6, Dnajc15,
Ncf4, Cct7, Caprin2, Aspscr1, Psmc1, Zkscan14, Ccdc159, Tdp2, Atg9a, Exosc9, Zfp664, Aebp2, Sipa1l1, Add1, Katnal1, Tmem40, Nop58, Knl1, Gdf9, Tyrobp, Mob4, Fth1, 1500011B03Rik, Aggf1, Nat8f4,
Dek, Katnbl1, Tpr, Tmx3, Zfp268, Tasor2, Gpn3, Rpp38, Aldh1l2, Noa1, Nup58, Fbxo46, Dop1b, Ddx17, Spred1, Atp8a1, Cops6, Odad1, Cog4, Cfap52, Hsd3b7, Cnot11, Megf9, Braf, Dhcr7,
Clns1a, Qars1, Inpp4a, Mipol1, Anks1, Mrpl20, Atn1, Ptcd2, Nde1, Rnf44, Rabif, Ddost, Junb, Usp45, Slc25a28, Tm2d1, 4930519G04Rik, Ankrd13c, Tnfaip8l1, St7, Strn, Tnip2, Tsnax, Ndufa7, Dctn6,
Pde4d, H2ac21, Dnajc16, Spaca6, Kansl1, Supt6, Taf3, Pop1, Acat2, Tnni2, Dmac2, Ccdc171, Taf1c, Zfp93, Arfgef1, Prpf4, Ndrg1, Anapc16, Ryr1, Taf12, Srrd, Nectin1, Usp9x, Sdccag8, Letmd1,
Adat3, Plpbp, Ahsa1, Zfp62, Cebpe, Tpm3, Fam120a, L3hypdh, Emc4, Frmd6, Timm23, Cables2, Foxred2, Klhl28, Flad1, Trir, Alg3, Eps15, Tedc2, Mapk14, Gabrg1, Hipk1, Smim8, Ptpn1, Mks1,
Pigl, Yars2, Atl2, Nol4, Tcta, Tmem138, Wdr37, Kpna3, Gfus, Hsp90ab1, Tysnd1, Mtrf1l, Ppp5c, Prn, Iars2, Cited2, Zc3h11a, Mid1, Cd55, Rpl24, Nfatc2ip, Stard5, Dot1l, Tmem107, Mapk8ip3,
Mapk8, Wdr83, Tmem201, Mrpl58, Lrpap1, Tubgcp6, Slc45a4, Rab22a, Pex13, Tmem230, Wdr75, Uevld, Slc35b2, Dhx9, Dhodh, Hexb, Dgkd, Hoxc5, Snrnp70, Mylpf, Dus2, Pip4p1, Mapk1, Tnks2, Ddhd2,
Tbl3, Ring1, Psmb1, Ing2, Pex5, Atp5pf, Cenpp, Pdzd8, H6pd, Ikbkb, Otub2, Rnf181, Dynll1, Cd72, Samd13, Foxj3, Cbx5, Zfp598, Glis2, Ccl9, M6pr, Psmc2, Gabarapl1, 9430015G10Rik, Myo9a,
Stox1, Usp16, Mok, Cox16, Gse1, Hagh, Cbx7, Insyn2b, Lyzl6, Traf3ip3, Cib2, Tmem63a, Mrpl28, Rnf167, Eif5b, Zbtb34, Slc39a11, Hemk1, Galc, Rab11fip2, Git1, Kif2c, Ptk2, Vcam1, Sh3bp2,
Hmgb1, Txndc2, Kdg4, Mapkapk5, Ulk1, Guf1, Drg2, Man2b2, Osgin1, Ppm1d, Ndufb7, Ptpn7, Mrpl41, Tmem222, Pds5b, Nup93, Polq, Cnn3, Eml6, Slc43a2, Mtss2, Panx1, Syne3, Cirbp, Zfp558,
Hepacam2, Clhc1, Tm9sf4, Cks2, Rhbdl2, Urgcp, Adap1, Map3k20, Ogt, E2f8, Cluh, Slc35f5, Cdyl, Dnai1, Sez6l2, Atg4d, Zfp286, Rwdd1, Hnrnpl, Aptx, Dda1, Rab14, Pigb, Mgat5b, Odad4,
Ddx39b, Fkbp3, Pik3ca, Thap11, Ndufb9, Dhps, Zbtb11, Hacd4, Tmed1, Msh3, Maea, Ercc1, Cdk5r1, Kcnq3, Madd, Dok2, Garnl3, Mcat, Klhdc9, Cdh10, Siral2, Abhd12, Trim39, Tyw2, H2az1,
Ppib, Zgpat, Polr2d, Znrd2, Lactb, Gas2, Cdkn2d, Matk, Stk25, Snapin, Psmb4, Pabir2, Homez, Ppid, Psmb3, Rab11b, Atp13a1, Kif13b, Samd1, St13, Nsmce4a, Kifap3, Zfp948, Hirip3, Cdnf,
Pik3c2a, Arel1, Atp5mk, Kidins220, Alkbh1, BC024978, Poldip2, Armc9, Dusp18, Fastkd3, Med17, Dcaf6, Lsr, Abhd17a, Kpna4, Mettl23, Fbxo5, Itgb3bp, Zfp319, Metrnl, Zfp932, Ppp2r5c, Mta1, Fndc3a, Mea1,
Gmcl1, Gltp, Tgfbrap1, Cfl1, Scg3, Mga, Fxr2, Epm2aip1, Tmem185a, Pik3ap1, Cwc27, Nfx1, Hdac8, Ska2, Zfp345, BC051142, Rabgap1l, Ccne1, Ifit2, Ddx31, Gfra1, Cabin1, Prcp, Brk1, Pdcd7,
Srsf2, Usp32, Smg5, Adcy10, Tyw3, Agtpbp1, Aplp2, Nmral1, Evc, Trappc3, Alg1, Omg, Glcci1, Ephb3, Trem1, Ggnbp2, Mcph1, Golga7, Hmbox1, Sptlc2, Axin2, Mtres1, Neu1, Hrob, Pold2,
Sdhc, Ier3ip1, N4bp2, Heatr6, Scn8a, Sf1, Entpd7, Pdap1, Usb1, Pmel, Tomm5, Vrk3, Nol7, Plod3, Tmem170, Rsl24d1, Riok3, Snrnp40, Drc1, Atp11a, Ttc17, Rufy1, Nsd3, Erp44, BC049762,
Lcp1, Gm10801, Txn2, Akap10, Rev1, Lrfn3, Alg9, Rbm18, Treml6, H2ac25, Herpud2, Rasa1, Mrpl30, Smyd5, Hs6st1, Rexo4, Cep290, Zc3h14, Gabpa, Wdr70, Pid1, Ccar1, Eef1d, Sh3bgrl3, Tcf12,
Tmtc3, Sdha, Vps37a, Maf1, Fbxo6, Cyp4f13, Ttc33, Prps2, Polr1has, Mrps17, Rab5if, Rtel1, Slc68a1, L3mbtl3, Rcc1, Cr1l, Cept1, Ppp1r11, Huwe1, Jag1, Wnk1, Rasal2, Cdk12, Pcbd2, Sdk1,
Irgq, Ncbp1, Mex3a, Adam15, Arhgap11a, Kpna1, Hspa5, Spata24, Retreg3, Gng7, Aldh7a1, Zfp219, Ppan, Ints6, Fryl, Vcf2, Cfap97d1, Polr1f, Srd5a1, Cyrib, Mdc1, Trappc14, Rhou, Laptm5, Slc16a14,
Herc1, Ppip5k1, Id1, Gpr155, Ptprm, Fip1l1, Zfp560, Blmh, Tmem108, Zfp35, Arl6ip5, Msi2, Usp37, D16Ertd472e, Tssk6, Atp5me, Emc1, Chac1, Pick1, H2ac4, Cnih4, Cul4a, Trmt2b, Gatb, Mapkbp1,
Mark2, Atp6v1c1, Slc22a5, Cetn4, Thumpd3, Alkbh5, Nckap1l, H2bc3, Azin1, Msgn1, Lcor, Apbb1ip, Chtf18, Spred3, Zfp617, Ccnj, Gnao1, Unc5c, Ext2, Commd9, Tvp23b, Ubxn7, Thyn1, Zkscan16, Utp4,
Snx24, Alkbh3, Atg4c, Birc2, Pdss1, Ndufaf7, Lgals8, Spn, Twf1, Ehd1, Gmnn, Gm20458, Rab1a, Cct3, Ndufab1, Gtf2h4, Lpin1, Dgkh, Tef, Ttc27, Jmjd1c, Emc3, Gemin4, Ovca2, Ddx50,
Uhrf1, Gnb2, Fam76b, Gatad2b, Ppp2r5d, Rgp1, Tspan31, Dcp1a, Derl2, Babam1, Noc2l, Kif20a, Hif3a, Cdadc1, G3bp2, Kifc5b, Gbp9, Tfec, Cpne3, Spns3, Ric1, Snx1, Hacd2, Ggcx, Rreb1,
Arl6, Palld, Psma6, Thbs4, Sh2d6, Gm7008, Jrk, Kifbp, Triobp, Ubox5, Arl2bp, Purb, Mdm4, Rpl15, Wnt7a, Tmbim4, Kmt5b, Tmem161a, Smarcc2, Gyg1, Tmf1, Cep192, Dnajc5, Dhx16, Pnkp,
Kctd9, Utp14b, Bzw1, Kifc1, Sox11, Hipk2, Epas1, Nod1, Urod, Hmgb3, Lrp12, Tmbim1, Nelfa, Espl1, Rgs14, Chpt1, Hnrnpdl, Nthl1, Mtnd5, Map2k5, Dnase1l1, Gcfc2, Tmed7, Crnkl1, Wdr73,
Ppp2r1a, Ppfia2, Pabir1, 4933424G06Rik, Cdk17, Rpl27, Dcun1d3, Itga6, Rbm33, Dlgap5, Dnph1, Krtcap2, Orai2, Dnah1, Mrfap1, Lrig2, Cited1, Hspa1l, Zbed3, Wbp11, Rps19bp1, Mtfr1, Pdcl3, Dus1l, Gucd1,
Spa17, Psmd11, Foxp1, Psmd9, Tanc1, Tbc1d14, Slpi, Dnajc9, Trak2, Prmt3, Med19, Casc3, Ndufv2, Spsb1, Rps3, Fitm2, Slc25a16, Sidt2, Gys1, Rnf111, Nab2, Wdr43, Tshz1, Ppm1l, Mrpl19,
Atp6v0a2, Pars2, Hmgn1, Cog5, Tmem209, Lbp, Cbr3, Zfp933, Pcnt, Nol8, Dgat2, Cox7b, Coxfa4, Lipt1, Abhd18, Gmpr2, Cpped1, Atp13a3, Brd4, Haus6, Ccdc47, Tuba1c, Spice1, Fam90a1b, Cep170,
Maip1, Slc35d2, Kdm5c, Mvb12a, Erlec1, Polr3e, Gtf2f1, Marchf6, Ociad1, Mrps15, Eif3g, Rhoq, Ramac, Cotl1, Wdr3, Txnrd1, A130057D12Rik, Cnppd1, Rmnd5a, Lin37, D3Ertd751e, Sptlc1, Gtf2a1, Ndufa13, Foxn3,
Bivm, Gpc6, Ptp4a1, Uqcr11, Pbx4, Atad5, Tcea2, Nfatc3, Cdin1, E030030I06Rik, Ephb6, Rbl2, Sde2, Katnal2, Sarnp, Styxl1, Alcam, Usf1, Zkscan6, Larp7, Map3k7, Nek1, Myorg, Asb15, Commd8,
Zswim7, Ncbp3, Fut9, Tmco1, Washc5, Tor3a, Mrpl42, Sc5d, Ikbip, H2ac12, Rabgap1, G6pdx, Def6, Fancd2, Nalcn, Kdm1a, Usp53, Cacul1, Olr1, Lif, Gfm2, Armc8, Wdr90, Sumf1, Mccc1,
Exosc4, Lamtor5, Dok4, Megf8, Kif23, Nedd1, Trmt5, Thap3, Atp5mc1, Hmmr, Otulin, Jak1, Ogfr, Cep41, Rnf227, Tnfaip8, Ube2l3, Gripap1, Tab2, Ift27, Atmin, Dxo, Flot1, Myo1e, Ppa2,
Rrm2, Gtf2e2, Atrnl1, Prdm4, Ccdc66, Tal1, Vwa8, Slc38a12, Lsm6, Ltbp2, Adss2, Prnp, Tacc1, Ddx6, Pycr1, Dzank1, Edem2, Slc38a2, Rrp36, Kansl3, Lrrc49, Gem, Cdipt, Prkab1, Rnf8,
Srf, Fam161b, Igfbp4, Elk4, Gabra2, Lage3, Mterf3, Entr1, Snx3, Ndufb6, Elovl6, Timp2, Cep128, Trmt10c, Tyw1, P4hb, Eif4a2, Ubr2, Ascc1, Ap2b1, F8a, Scamp4, Ddx1, Nrtn, Wif1,
Zfp346, Gm14325, Wrnip1, Ttll12, Sgcz, Atosb, Cox8a, Rfx1, Rbpms, Ankrd42, Eef1b2, Suds3, Cbfb, Ccna2, Chp1, Zfp773, Naa15, Med18, Eml3, Mkln1, Pfdn1, Pot1a, Psme1, Ncam1, Kmt2d,
Clk2, Rbbp4, Psme3ip1, Pja2, Dynlt2b, Tbp, Chchd7, Actn4, Ogfod2, Ocel1, Wdr59, Tpra1, Ankrd16, Commd1, Relt, Mus81, Atp6v0c, Ccsap, Lsm7, Brinp2, Gm10715, Zhx1, Grpel1, Ank3, Tcam1,
Ube2v2, Amfr, Psd4, Nrep, Zfp646, Polg2, Slc39a14, Necap2, Wfs1, Unc79, Fiz1, Six4, Ehd3, Pttg1, Ccdc39, Gid8, Cadm1, Rfx4, Eya3, Npc1, Npm1, Pced1a, Ankrd12, Rad54l2, Zfp882,
Rcbtb1, Xrcc1, Eid2, Inhca, Hspbp1, Tnpo2, Ap1m1, Zbtb3, Slc35f6, Flnb, Pgpep1, Stap1, Fbxw7, Cers4, Nbr1, Sesn1, Rbsn, Ext1, Nop16, Otud3, Atp11c, Nfil3, Prpsap1, Rmdn1, Gm3468,
Snrpg, Ddit4, Arid2, Lztfl1, Tufm, Mmp8, Pkm, Ctdspl2, Ero1b, Ier5, Zfp358, Ctnna2, A630001G21Rik, Taf6, Zc3h7a, Trp53rka, Lrch1, Ndufs1, Nagk, Mtmr3, Myl12b, Atp5mf, Birc5, S100a3, Pa2g4,
Ruvbl2, Ears2, Tsc22d3, Chn2, Ccdc88a, Coq5, Tmem208, Rex1bd, Wdpcp, Ess2, Rnf40, Krr1, Brf1, Psmc5, Rasgrp4, Med25, Knstrn, Fam234a, Atg7, E2f2, Ro60, Pnpla2, Rabepk, Ermp1, Pld3,
Fam221b, Ggct, Kat5, Scrt1, Atf1, Stpg2, Zfp786, Armcx4, Tubgcp2, Zfp354c, Slc25a25, Rbpjl, C2cd2, Oxr1, Gorasp2, Eml4, Nlk, St6galnac6, Pfkfb2, Exoc7, Slc33a2, Zfp518a, Rpl19, Ttf1, Alkbh8,
Poli, Dus4l, Cdpf1, Paip2, Pknox1, Fbxo38, 4933427D14Rik, H4c1, Skap2, Parp11, Dcbld2, Odad3, Rps24, Ptpn3, Sbno1, Usp5, H2bc9, Sdcbp, Tada2b, Galnt1, Ano10, Fancm, Jade2, Mcrs1, Gpkow,
Zfp619, Txndc9, Nfkb1, Rtn4r, Ly96, Mapk10, Wdr31, Mtpap, Marchf2, Sar1b, Clp1, Agrp, Npc2, Bcl10, Arfgap2, Atxn1l, Cop1, Zfp938, Trib1, Plrg1, Ppp1r7, Tmem44, Polr3a, Vta1, Mrps24,
Vmac, Fam162a, Akain1, Dner, Tnfrsf9, Arsg, Rnf24, Zfp335, Ngrn, Tomm40l, Egln1, Rrp7a, Rbpj, Airim, Surf4, Mpv17, Ak6, Ccnd3, Mtbp, Ppp1r13l, Blcap, Abca14, Klc2, Smg8, Senp3,
Rpl14, Tbpl1, Gm43738, Cxxc4, Sccpdh, Nkrf, Ptprk, Dapk3, Srp9, Myh14, Chd3, Stoml2, Batf2, Cryz, Bambi, Trmt2a, Mtnr1a, Chordc1, Rsad1, Nadk, Hnrnpa3, Rps4x, Xab2, Zfp583, Mettl1,
Pfkfb1, Luc7l, Vma12, Hspa4, Mettl25, Creb1, Scrib, Nudt3, Hmgb2, Fgf14, Klhl35, Gale, Man2b1, Rdh11, Pcna, Cox20, Zfp91, Nbn, Rpl30, Pagr1b, Ube2b, Gpr107, Eif2ak1, Ddx20, Arhgdia,
Fam53b, Btbd8, Peli1, Ankrd37, Aco2, Togaram1, Gart, Irf3, Dclre1c, Sumo3, Acbd4, Zfp341, Efl1, Dnajc1, Med1, Slc15a4, Rcan1, Zcchc10, Mypop, Clk4, Tasp1, Klhdc10, Cdca8, Suv39h2, Ranbp6,
Nek9, Robo1, Mrps31, Sec14l1, Chkb, Gpn2, Mpnd, Nostrin, Ywhae, Ndufs6, Trappc8, Gm49342, Anks3, Tpm1, Gatad2a, H3c2, Akt3, Ppox, Pin4, Ints8, Drc3, Fgd5, Trpm2, Tmem229b, Ap1g1,
Camkmt, Csrp2, Mtx3, Smarcd1, Tmbim6, Tfpi, Rsrp1, Mrps18c, Rnd2, Mrpl48, Afg1l, Ypel1, Anxa2, Ttc41, Angel2, Macf1, H2bc14, Fan1, Rassf1, Grk4, Ythdc1, Sphk2, Tmem214, Myd88, Asxl1,
Hist1h2ap, Cmah, Gpc5, Kti12, Ntmt1, Tjap1, Erh, Foxo4, Vps37c, Tmem234, Sin3b, Gm43517, Bcat2, Tbc1d17, Irak1, Rad52, Cmss1, Mcmbp, Cox10, Hipk4, Clcn4, Plpp5, Rnase4, Xkr5, Ncoa6,
Ttc14, Cdc42, Armc10, Zfp661, Sart1, Gins2, Phkg2, Gpsm2, Rack1, D630036H23Rik, Actr10, Tbc1d1, Pfkfb3, Rps3a1, Ncoa2, Spg11, C2cd3, Pot1b, Gins1, Nrde2, Kat6b, Cyb5d1, Zfp24, Klhdc3, Psmc3,
Gadd45g, Magi2, Tsfm, Lsamp, Pqbp1, Myc, Ciao2a, Tmem65, Atp8b2, Mpdu1, Cpt1c, Nup43, Lmo2, 4930558K02Rik, Cog1, Csf2rb2, Mgam, Ankrd2, Emg1, Sh3kbp1, Mtch2, Fgfr2, Wdr45, Fancc, Epop,
Pgam5, Rps8, Srgap1, Zfp580, Elavl2, Ccdc28b, Rapsn, Azi2, Kptn, Zdhhc16, Guk1, Pcid2, Dedd, Gtf2i, Ppil1, Limk1, Tma16, Psmd4, Zfp30, Hint3, Smarcad1, H2bc22, Zfp111, Dhx15, Iqch,
Zfp64, Atg2a, Setd6, Pisd, Dpy19l3, Cacna1c, Myrf, Arpc3, Chmp6, Cramp1, Cep89, Zfp866, Gm37988, Cdk19, Chmp1a, Ints4, Pgbd5, Meig1, Dcun1d1, Nr2c1, Antxr2, Trp53, Pcyox1, 1700064H15Rik, Tstd3,
Atp5po, Jagn1, Zbtb16, Usp15, Nkiras1, Paf1, Osbpl3, Cep57l1, Fam193a, Il6ra, Mycbp2, Dock5, Cox7a2l, Fubp1, Otud4, Vti1b, Ndufs2, Gmeb2, Psmd1, Gpat4, Hnrnpu, Bri3, Exoc2, Rnaseh2c, Tbcc,
Tbc1d10a, Stau2, Zfp696, B4galt6, Rnft2, Use1, Lzts1, Frmd3, Tfe3, Tdp1, Surf2, Cpap, Faap100, Zfp26, Trim11, Slc25a33, Neurl3, Zfat, Trip11, Als2cl, Hic2, Eid2b, Pcdh10, Pias4, Mtln,
Myo15b, Tns1, Tomm7, Commd1b, Zfyve9, Orc4, Tmem144, Rbbp6, Uckl1, Pcdh1, Ncoa1, R3hdm2, Pccb, Gfod1, Cct6b, Tmed5, Zwint, Snrpd3, Taok2, Rab1b, Ctsa, Tmem9, Cdc7, Hectd3, Ddit3,
Slc39a13, Rps17, Itfg1, Ccm2, Tbkbp1, Mpc1, Gria4, Rin2, Map9, Adgre5, Peg10, Dhrs13, Acad10, Eif4enif1, Dmrt2, Aen, Tbrg1, Cnpy2, Csmd2, Sack1d, Mbd3, Grap, Dmap1, Cald1, Cox7c,
Proser1, Lsm12, Rpusd3, Zfp37, Zbtb2, Reep4, Pkn3, Zmym4, Zfp592, Cetn3, Cux2, Mrpl11, Dmxl1, Il20rb, Rhcg, Spag7, Mrpl10, Mitd1, Ubfd1, Med29, Cln3, Pole3, Cyp39a1, Nek2, Txndc15,
Snx2, Enpp4, Gm28308, Rpl39, Chchd6, Btnl9, Tfb1m, Hook2, Efcab11, Tnpo1, Tnfrsf26, Tradd, Abcf1, Spink10, Dyrk3, Cyb5rl, Cdca5, Arl4c, Srebf2, Ndufa3, Tbc1d8b, Arrdc3, Ccdc102a, Cdk11b, Mrps35,
Ifitm6, Ubn2, Tubb4b, Rfwd3, Zranb3, Igsf11, Myo5a, Alg13, Tbc1d19, Itsn2, Endov, Ntan1, Pla2g15, Rbm8a, Nsun4, Clu, Nufip1, Ctnnbl1, Birc6, Ubxn6, Borcs6, Haus2, Nolc1, Zbtb7a, Alg2,
Tmem259, Ubl7, Sec13, Siglece, Inka1, Nrxn1, Xylt2, Ppm1j, Celf1, Dhdds, Poln, Ccdc77, Mcoln1, Kdm3a, Slc50a1, Eif5a, Tyms, Zfp39, Pigg, Atxn10, Rbms3, Mapk1ip1l, Tnip1, Decr2, Poc5,
Rplp1, Exd2, Trim3, Piga, Hsd17b4, Fbxo24, Clta, Rpusd1, Ntm, Kctd10, Traip, Pear1, Ndor1, Adgrb1, Spef2, Eef1g, Usp2, Cnot1, Spata20, Wsb1, Mapk6, Bbs5, Acad9, Sema3a, Lysmd1,
Tubg1, Rsl1d1, Pax6, Fbxo47, Dnajb1, Tia1, Zfp456, Asb1, Lca5, Mgat1, Cdk4, Syt5, Vsnl1, Zmpste24, Tomm40, Rmi1, Fasn, Tbc1d24, Zfp27, Banp, Dtx3, Smim7, Fh1, Mdh2, Nudt14,
Aarsd1, Prpf31, Zfp608, Glyr1, Cox4i1, Jarid2, Itpa, Slc13a4, Rrp1, Flna, Senp6, Ckap2l, Rad21, Pdzd11, Specc1, Csnk1e, Zfp738, Igbp1, Prpf6, Dgcr6, Slc7a1, Atr, Polr2e, Acd, Ech1,
Trim24, Sbk2, Srbd1, Rbm48, Zfyve16, Tmem70, Ntng2, Il4i1, Matr3, Zfp935, Brca1, Baz2b, Tmem175, Snrnp27, Neurl4, Nploc4, Ptrh1, Tubd1, Ect2l, Sin3a, Arid4a, Qser1, Lsm1, Alkbh2, Asb8,
Gar1, Nr1d1, Cep43, Prdx1, Zfp637, Ccpg1, Imp4, Rps18, Gon4l, Snrpd2, Zbtb17, Tcn2, Rbak, Chac2, Tmem242, Urm1, Snapc1, Ccdc181, Gal3st1, Aacs, Ddx27, Camta1, Lars2, Itga8, Lamtor4,
Abtb1, Tob1, Nucleolin, Tmem79, Oscar, Cep20, Ilf3, Gmfb, Exoc8, Slc25a36, Rnf121, E4f1, Mlh3, Rab24, Wdr18, Bltp3a, Fbxl19, Robo3, Lrrc78, Rps29, Bcan, Pcnp, Llph, Ophn1, Fez1,
Emc7, Cdh24, Erg28, Gstm4, Aldoa, Bcat1, Ttll13, Iqgap2, Gpank1, Mgst2, Lypd6, Ercc2, Pusl1, Arhgef10l, Ggt7, Ift38, Fpgs, Nfyb, Ghdc, Adck2, Actg1, Hemk2, Carf, Mtmr11, Exoc5,
Setd1b, Wdr45b, Rpsa, Mis18a, Suclg2, Smc4, Prrg2, Ints1, Snx11, Gtf3c4, Paip1, Nek4, Macroh2a1, Sil1, Puf60, Klhl6, Amigo3, Gins4, Larp1b, Reep6, Ttc4, Fbxw8, Vps13d, Saal1, Pprc1,
Psen2, Mtfr1l, Med20, Mc5r, Cactin, Pigp, Zmynd11, Mtfr2, Ccdc167, Trpv2, Dgat1, Ung, Ccnf, Tmem19, Zfp422, Fancb, Psmf1, Gm10722, Parn, Pgp, Smu1, Tatdn3, Nubpl, Agtrap, Nt5c,
Rfx7, Eif3b, Tomm70a, Pfas, Npat, Hsp90b1, Mettl15, Tex22, Tial1, Itsn1, Mafk, Tbc1d23, Cep350, Rabl6, Cycs, Fignl1, Cox7a2, Igsf9, Tardbp, Fam220a, Myo10, Zfp207, Tsc22d4, Dennd1b, Crkl
